# Galloway-Mowat syndrome 10

Organism: Caenorhabditis elegans
Source: Alliance of Genome Resources disease annotations
Evidence codes: IEA electronic annotation

A Galloway-Mowat syndrome characterized by onset of symptoms soon after birth that has material basis in homozygous or compound heterozygous mutation in the YRDC gene on chromosome 1p34.

Associated genes (1):
- Y48C3A.18 (Threonylcarbamoyl-AMP synthase): implicated via orthology, IEA based on YRDC (Hsa)

Identifier: DOID:0061293
Synonyms: GAMOS10; YRDC-RELATED CONDITION
Parent terms: is a autosomal recessive disease; is a Galloway-Mowat syndrome
